Camelpox virus CMS: curated Gene Ontology annotations
Source: UniProt-GOA
Evidence codes: ISS sequence or structural similarity

dUTP diphosphatase activity (molecular function, GO:0004170)
- OPG046 (Deoxyuridine 5'-triphosphate nucleotidohydrolase): enables, ISS

mRNA 5'-triphosphate monophosphatase activity (molecular function, GO:0140818)
- CMP103R (mRNA-capping enzyme catalytic subunit): enables, ISS

poly(A) RNA polymerase activity (molecular function, GO:1990817)
- OPG063 (Poly(A) polymerase catalytic subunit): enables, ISS

extracellular region (cellular component, GO:0005576)
- CRMB2 (Soluble TNF receptor II): located in, ISS
- OPG019 (Growth factor): located in, ISS

host cell cytoplasm (cellular component, GO:0030430)
- OPG088 (Glutaredoxin-2): located in, ISS

virion membrane (cellular component, GO:0055036)
- OPG155 (Envelope protein OPG155): located in, ISS
